positive regulation of collateral sprouting (GO:0048672)
Mus musculus, miEAA, GO Annotations indirect mature

microRNAs (46):
mmu-let-7d-5p, mmu-miR-124-3p, mmu-miR-128-3p, mmu-miR-129-5p, mmu-miR-134-5p, mmu-miR-149-5p, mmu-miR-15a-5p, mmu-miR-181a-5p, mmu-miR-185-5p, mmu-miR-1943-5p, mmu-miR-1a-3p, mmu-miR-200a-3p, mmu-miR-200b-3p, mmu-miR-204-5p, mmu-miR-206-3p, mmu-miR-211-5p, mmu-miR-2183, mmu-miR-298-5p, mmu-miR-29a-3p, mmu-miR-30a-5p, mmu-miR-30b-5p, mmu-miR-30c-5p, mmu-miR-30d-5p, mmu-miR-30e-5p, mmu-miR-340-5p,
mmu-miR-3473a, mmu-miR-34b-5p, mmu-miR-381-3p, mmu-miR-384-5p, mmu-miR-425-5p, mmu-miR-452-5p, mmu-miR-466a-3p, mmu-miR-466d-3p, mmu-miR-495-3p, mmu-miR-5098, mmu-miR-5101, mmu-miR-541-5p, mmu-miR-543-3p, mmu-miR-590-3p, mmu-miR-669b-5p, mmu-miR-743a-3p, mmu-miR-743b-3p, mmu-miR-744-5p, mmu-miR-762, mmu-miR-882, mmu-miR-9-5p
